# Colon Carcinoma

Organism: Homo sapiens
Source: DisGeNET, all sources
Class: Neoplastic Process

Score 0.3 or more (9):
BRAF, ERBB3, MUTYH, PPARG, SRC, PTPRJ, RAD54B, MAX, PTPN12

Score 0.1 to 0.3 (152):
TNFRSF1A, CXCL6, PRF1, NAT2, ACTB, PARP1, AHR, AKT1, ALB, APC, CCND1, BCL2, BRCA1, CASP3, CASR, CAV1, CBS, CD44, CDKN1A, CDKN2A, CDX2, CEACAM5, CEACAM3, CEACAM7, COL11A2,
CLDN7, CRK, MAPK14, CTNNB1, DLD, DNMT1, DNMT3B, E2F1, EGF, EGFR, EPHB2, ERBB2, ESR1, ESR2, EZH2, FN1, GAST, GABPA, GSTM1, MSH6, HGF, HIF1A, HMGB1, HNF4A, HPGD,
HRAS, HSPA5, HSP90AA1, IFNG, IGF1, IGF1R, IGF2, IL1B, IL2, IL6, CXCL8, IL10, IL17A, KRAS, LEP, LGALS3, EPCAM, SMAD4, MDM2, MET, MLH1, MMP2, MMP7, MMP9, MRC1,
MSH2, MSH3, MT-CO2, MTHFR, MUC1, MUC2, MYC, NFE2L2, NME1, OGG1, ABCB1, PIK3CA, PIK3CB, PIK3CD, PIK3CG, PLAU, PMS2, PPARD, PRKCA, MAPK1, MAPK3, MAPK8, MAP2K7, PSG2, PTEN,
PTGS2, ROS1, CXCL12, SNAI1, SPP1, STAT3, TCF4, ZEB1, TGFA, TGFB1, TGFBR2, TLR4, TNF, TP53, TYMS, VDR, VEGFA, VIM, CXCR4, AIMP2, LGR5, TNFSF10, PROM1, NR1I2, CLDN1,
KLF4, ADIPOQ, GRAP2, ABCG2, YAP1, AHSA1, TBC1D9, SIRT1, RNF19A, POLDIP2, CD274, IL22, FOXP3, LEF1, KRT20, CHPT1, SLC12A9, DHDDS, DDX53, MACC1, MIR143, MIR145, MIR155, MIR21, MIR34A,
CCAT1, MTCO2P12

Score below 0.1, mostly text-mined (2671):
AKR1B1, XIAP, BAX, BMI1, RUNX2, DCC, F3, IL4, MCL1, ODC1, S100A4, TWIST1, TNFRSF10B, IL32, HDAC9, HPSE, BBC3, LIAT1, LINC01194, HOTAIR, CDH1, CDK8, CLU, FOXO3, MTOR,
GSK3B, CD82, ABCC1, RAC1, RAF1, SLC2A1, STAT1, TCF7L2, TERT, TIMP1, NDRG1, KHDRBS1, CHEK2, HPGDS, SLCO6A1, GSTK1, MIR31, ALOX5, ANGPT1, FAS, AREG, ATOH1, CASP8, CCK, CDK2,
COL2A1, CRP, NQO1, F2RL1, NR5A2, GUCY2C, HMGA1, HSPB1, HSPB2, IGFBP7, CXCR2, MDM4, MMP1, MT-CO1, NOTCH1, PRKCB, KLK6, PTHLH, SCD, SOX9, THBS1, AXIN2, BECN1, SPHK1, HSPB3,
SPRY2, PTP4A3, SETD2, COL18A1, SLC5A8, MIR215, NR0B1, ARSA, CDX1, CFTR, CRYZ, CTNND1, ATN1, EDN1, EGR1, EPAS1, FGF2, FOXM1, GLB1, GLI1, CXCL1, GRP, GSTT1, HDAC2, NR4A1,
HSPA4, TNC, IGFBP3, IL18, SMAD3, SMAD7, MPZ, DRG1, SERPINE1, PCNA, PLG, PLK1, PMP22, PRKAA2, MAP2K1, PTGS1, PVT1, SDC2, SELE, ST6GAL1, STAT6, STK11, ADAM17, WNT5A, MIA,
DKK1, NOX1, RETREG1, CIP2A, NANOG, TET1, PPP1R2C, HCA1, MIR125A, MIR195, MIR22, MIR27A, NAT1, ANXA5, ASCL2, ATM, BMP2, BMP4, CAMP, CAT, RUNX3, CBR1, CCKBR, CDK4, CEACAM4,
COX8A, CTLA4, DCN, DHFR, DUSP2, TYMP, FOXO1, XRCC6, CXCR3, HES1, ICAM1, IFNA1, IFNA13, IGFBP2, JAK2, JUN, KDR, KIT, LDLR, LPA, SMAD2, MGMT, CEACAM6, NOS2, NTS,
NTSR1, PAEP, PAWR, PKM, PTK2, PTPN11, RELA, SLC5A5, CRIPTO, CRIPTO3, TLR2, TMSB4X, TOP1, UGT1A, VEGFC, LPAR2, ZEB2, SCO2, GPA33, DLC1, ZHX2, KLRK1, SMUG1, PRDX5, PDCD4,
SIRT6, TMEM8B, XAF1, CYP2W1, ACKR3, IL21, FSD1, CD276, FSD1L, IL33, PRRT2, LIN28B, MIR126, MIR139, MIR146A, MIR17, MIR200C, MIR203A, MIR214, KLRC4-KLRK1, COMMD3-BMI1, AKT2, ALDH1A1, ANXA6, APRT,
AR, ART1, ATF3, B2M, BRCA2, CD9, CD40, CD40LG, CDK1, CDK6, CHEK1, CHRM3, COMP, CSF2, CYP3A4, CYP24A1, DDIT3, DDX5, DPYD, EIF4E, CTTN, ERCC1, ERCC2, F2R, FGFR4,
FOS, GATA6, GJA1, GPX2, NR3C1, HLA-A, IFI27, IFNB1, IGFBP4, IL1A, IL6ST, IL15, IDO1, MFAP1, MSI1, MUC3A, MYD88, GNE, NRAS, YBX1, PAK1, PDCD1, PIK3R1, POLB, PTPA,
PRKAA1, PRKAB1, MAPK7, PROX1, PSMD9, PTGER4, PTK6, RAD21, RXRA, S100A9, CCL5, SDC1, SELL, SNAI2, SPARC, SST, AURKA, SYT1, PRDX2, TGFB2, TPT1, TXN, TXNRD1, UCN, EZR,
XRCC1, XRCC5, YY1, USP7, FOSL1, IRS2, ABCC3, NRP1, KAT2B, SQSTM1, DCLK1, EIF2AK3, PTGES, DLEC1, LRPPRC, ZNRD2, PDLIM5, POSTN, DCTN6, POLD3, CYSLTR1, RASSF1, MMRN1, SASH1, DICER1,
SIRT3, CACYBP, UHRF1, TMED7, VTA1, UGT1A1, PBK, NDRG2, GATAD2B, GORASP1, WNK1, LIN28A, WNT3A, MTDH, HCAR2, TICAM2, MALAT1, MIR150, MIR182, MIR20A, MIR29A, MIR30A, MIR93, MIR375, TMED7-TICAM2,
TMX2-CTNND1, H3P23, H3P10, ACVR2A, ADM, JAG1, ALOX15, ALPP, APEX1, APOA1, FASLG, AQP1, AVP, BAG1, BCL9, BGN, CEACAM1, KLF5, CALB2, CALR, CDKN1B, CCR7, CNR1, CPOX, CREBBP,
CSF3, VCAN, CTSD, CXADR, CYP1A1, CYP27B1, DDB2, DPP4, E2F4, EPHB4, ERN1, MECOM, FASN, FGF7, FHIT, FLT1, GH1, GCLC, GLI2, GSN, GSTP1, GTF2H1, GUCA2A, GUCA2B, HAS3,
HCRTR1, HK2, HLA-G, HMOX1, FOXA2, HOXB9, HPRT1, PRMT1, HSF1, HSPG2, IL1RN, IRS1, ITGA5, ITGB6, JUND, KIF22, LDHA, LEPR, LIF, FADS1, LOX, MAP6, MAT2A, MCC, MIF,
MSN, MTRR, MTX1, MUC4, MUC5AC, NFKB1, NTRK1, NUCB2, P2RX5, PF4, PIM1, PLA2G4A, PLD2, POLD1, POMC, POU5F1, PPARA, PRKCZ, PRKDC, KLK7, PTBP1, PTH, PLAAT4, RASA1, RET,
RPS6KA1, RPS6KA2, RPS6KA3, RTKN, SATB1, SMARCA4, SOX2, STAT5A, SULT1E1, TAFAZZIN, TERF2, TFF3, TGFBR1, TLR3, TSPAN8, TM7SF2, TTK, UCP2, WNT1, YWHAZ, ZYX, HMGA2, FZD7, PARG, DYNLL1,
TNFSF13, TNFRSF10A, CFLAR, ARHGEF7, MBD4, MBD2, SOCS3, CLDN2, MTA1, XPR1, COX5A, GDF15, TBPL1, MVP, FGF19, MYL9, RACK1, CPQ, RBM14, SMR3B, IL24, RIPK3, FSTL1, SATB2, BRD4,
NUP62, PLA2G15, WWTR1, KANK2, GREM1, ACAD8, SGSM3, ADIPOR1, INSIG2, DCTN4, ZBTB7A, DCDC2, IL23A, WWOX, TLR9, TERF2IP, RNF43, LAPTM4B, CHFR, ACSS2, RAB25, CARD9, BIRC7, ASRGL1, MUS81,
ULBP2, TRAPPC9, MINDY4, ACCS, HAVCR2, TP53INP1, IL17F, BATF2, TSACC, MUC17, ENPP7, MIR106A, MIR137, MIR141, MIR142, MIR18A, MIR192, MIR19A, MIR204, MIR223, MIR26B, MIR32, MIR34B, MIR34C, MIR17HG,
PIM3, MIR135B, MIR196B, MIR429, MIR451A, MIR506, POU5F1P3, POU5F1P4, UCA1, MIR663A, CD24, RBM14-RBM4, CCAT2, SERPINA3, ADRA1A, ADRA2B, AGER, ANG, ANPEP, BIRC3, APOE, APP, AQP5, ARG1, ASL,
ATHS, ATP2B4, BARD1, PRDM1, CXCR5, BMP1, BMP7, BMPR1A, BNIP3, DST, BPHL, BRS3, BSG, BUB1, CACNB1, CALM1, CALM2, CALM3, CASP2, RUNX1, KRIT1, CCNB1, CD28, CD80, CD63,
CDC42, CDK5, CDK9, CEBPA, CETN1, CHI3L1, CHRNA4, CLIC1, CCR5, COL1A1, COL1A2, COMT, MAP3K8, CP, CLDN3, CRKL, CRYGC, CSE1L, CSK, CSNK2A1, CSRP1, CST5, CTH, CYP1A2, CYP2A6,
CYP2D6, CYP7A1, BRINP1, GADD45A, DEFB4A, DES, DIAPH1, DNASE1, DPEP1, DPYS, ARID3A, DVL1, EDNRA, EEF1A1, EFNB2, EPHA2, ELAVL1, EPHA1, EPHA7, EPHB6, EPO, ERBB4, ESRRA, ETS1, ETV4,
PTK2B, FAP, FCGR3A, FECH, FGF3, FGFR2, FHL2, FLT3LG, FLT4, FOSB, FTH1, NR5A1, FUT3, FUT4, FUT6, GAPDH, GC, GCG, GCLM, GLI3, GLO1, GMDS, SFN, GPR42, FFAR2,
GPX3, CXCL3, GUSB, GZMB, H2AX, HNRNPC, HOXA3, HOXA5, HOXD10, HSD11B2, HSPA1A, HSPA1B, HSPA8, IRF8, IDH1, IDUA, IHH, TNFRSF9, ITGA3, ITGAM, ITGB1, JAG2, JAK1, JARID2, JUNB,
KCNH2, KRT18, LBP, LCK, LCN2, LGALS1, LGALS3BP, LGALS9, LIG4, LMNA, MARCKS, MC4R, MDK, MAP3K5, KITLG, MAP3K10, MAP3K11, MMP13, MMP14, MPST, MST1, MST1R, NUDT1, MTHFD1, MTR,
MYBPC3, GADD45B, MYLK, NUCLEOLIN, NEUROD1, NFATC1, NFATC2, NOTCH2, REG3A, PCYT1A, SERPINF1, PFKFB3, PGF, PGK1, PIGR, PIK3R2, PLA2G1B, PLA2G2A, PLAUR, PLCG1, PML, PPIB, PPP2R1B, PRKG2, MAP2K5,
PSMD10, PTPN1, PTPN13, RAD17, RAD51, RAN, RAP1A, RARB, RBBP6, RBM3, OPN1LW, REG1B, RPL29, RPL37, RPS6KB1, RPS27, RPS27A, SAA1, SARS1, SCN5A, CCL2, CCL17, CCL21, SELENOP, SFPQ,
SRSF1, SRSF3, SIM2, SLC1A2, SLC2A3, SLC10A2, SLC22A3, SLPI, SMARCA1, HLTF, SOD2, SOX4, SP1, SPINK1, SPN, TRIM21, SSTR4, STAT2, SYK, MAP3K7, TAP1, HNF1A, TRBV20OR9-2, TDG, TEK,
TFAM, TFAP2A, TFPI, THAS, THBS2, TIAM1, TIMP3, TNFRSF1B, TOP2A, TP73, TPM3, CRISP2, HSP90B1, TRPC1, TYK2, TYRO3, SLC35A2, UNG, USP4, UVRAG, VHL, VIPR1, WNT2, WT1, YES1,
ZIC1, ZNF143, TFPI2, SLC7A5, ARID1A, NR0B2, CUL4A, PPM1D, PDLIM4, CASK, TP63, PDE5A, EIF3D, EIF3G, GALNT4, RIPK1, TNFSF14, TNFSF9, ADAM9, TNFRSF6B, TNFRSF10D, FGF18, INPP4B, CES2, NRP2,
CCN4, HDAC3, TM4SF5, GPRC5A, SMC3, CBFA2T2, DYRK1B, OSMR, ARHGEF2, MSC, GCNT3, PDLIM7, LONP1, KL, SELENOF, AIM2, BAG3, RIN1, SCRN1, KEAP1, MED12, NR1H4, HNRNPDL, HDAC6, CHAF1A,
ABCB6, DNM1L, USH1C, TSPAN1, PSME3, APC2, PAK4, CLEC4M, KLF2, TUBA1B, IRF9, TUBB4B, NDC80, IFITM3, HOXB13, SEMA4D, KAT5, UBD, CCT4, IFITM2, NPRL2, IGF2BP2, CXCR6, CD226, HSPH1,
CCL27, LILRB1, RALBP1, COPS5, DSTN, UBE2C, PTPRT, WIF1, ANXA10, FZD10, GALNT6, PUF60, CILK1, NLRP1, SIRT2, RCOR1, JMJD6, ARC, PHLPP1, ICOSLG, USP22, PPP1R13B, TMED3, PES1, CBX7,
SEC14L2, RIGI, AMACR, TMEFF2, ATRNL1, DNM3, MYCBP, GNL3, SND1, DKK4, AGO2, SRPX2, PDLIM3, RABGEF1, DLL1, RGCC, HIPK2, ICOS, OBP2A, KLK14, PLA2G3, NOX4, APIP, GAL, SDF4,
NUSAP1, IGF2-AS, ISYNA1, HSD17B7, LSR, MAP3K20, UGT1A6, PPP1R12C, TET2, SAMD9, TRPM7, MS4A12, SARS2, TUG1, SLC52A1, NAT10, FBXW7, FERMT1, TENM3, KDM3A, PAG1, DEFB103B, TMPRSS4, MUC13, RETN,
PMEPA1, PCBP4, SMURF1, CEMIP, CBX8, RAB22A, SUGP1, CCAR2, MUC3B, LGR6, GOLPH3, NOD2, ROBO3, HHIP, CDCP1, MARCKSL1, CUEDC2, NLRX1, CAMKMT, NAA40, KDM8, WLS, FER1L4, NECTIN4, VANGL1,
BCL2L12, BRIP1, REG4, PCBD2, SPZ1, ORAI1, TNS4, PHLDB2, CABLES1, TTYH2, CYTOR, CTHRC1, POU2AF3, MSI2, LINC00261, IL23R, PLB1, ASPRV1, SGO1, NLRP6, CRYGEP, PRSS55, MPEG1, TCERG1L, IL4I1,
NEK8, CXCL17, SNHG15, ACF, BCAR4, MIR107, MIR122, MIR136, MIR147A, MIR15A, MIR183, MIR185, MIR193A, MIR19B1, MIR200B, MIR205, MIR206, MIR210, MIR25, MIR27B, MIR28, MIR299, MIR29B1, MIR29B2, MIR30D,
MIR33A, DEFB103A, MIR133B, MIR338, MIR373, MIR374A, TRIM72, MIR383, MIR424, MIR4435-2HG, MIR493, MIR193B, MIR483, MIR455, SNHG6, MIR542, MIR590, MIR613, POTEF, DNLZ, HPP1, MIR675, MIR543, GAEC1, TSTD1,
DACOR1, DEFB4B, MIR1307, ZEB2-AS1, MIR4262, LINC01672, LINC01234, LINC01410, CERNA3, A2M, AADAC, ABCA1, ABL1, ACACA, ACAT1, ACLY, ACR, ACTG1, ACTL6A, ADA, ADAM10, ADCY9, ADCYAP1, ADCYAP1R1, ADH1B,
ADH1C, ADORA2B, GRK3, TLE5, AFP, AGL, AGT, AHCY, AHSG, ALCAM, ALDH2, ALDH3A1, ALDH1B1, ALDH1A3, ALPG, ALX3, AMHR2, AMPD3, BIN1, ANGPT2, APOBEC1, TRIM23, RHOA, RHOC, ARNT,
ASAH1, ASPH, ATIC, ATP2A2, ATP2A3, ALDH7A1, ATP5F1E, ATP7A, AXL, AZGP1, BAAT, BACH1, BBS2, BCHE, BCL2A1, BCL2L1, BCL2L2, TNFRSF17, OPN1SW, BCYRN1, BDNF, BGLAP, BMP3, BMPR2, BTF3,
BTG1, BTK, BUB1B, C1QBP, C5AR1, CA4, CA8, CA9, DDR1, CAD, CALCA, CALD1, CALML3, CALU, CASP6, CASP7, CASP9, CASP10, CAV2, RUNX1T1, CCKAR, CCNA2, CCNC, CCND2, CCNH,
CD4, MS4A1, TNFRSF8, CD36, ENTPD5, CD81, CD151, CDC25A, CDC25C, CDH11, CDH13, CDH17, CDKN1C, CDKN2B, CDKN3, CDO1, CFL1, CHAT, FOXN3, CHGA, CHKA, CHM, CKB, CIRBP, CISH,
CKS1B, CLCA1, CLCN4, CLN3, CCR1, CCR4, CCR6, CCR8, LTB4R, ABCC2, CNN3, COL4A3, COL4A6, COL11A1, COL12A1, KLF6, CLDN4, CRAT, CREB1, CREM, CRH, CRHR2, CRIP1, CRMP1, HAPLN1,
CRY2, CSF1, CSN2, CSNK1A1, CST1, CSTB, CTBS, CCN2, CTNNA1, CTSB, CTSE, CTSZ, CYP2E1, CYP19A1, DAG1, DGKB, DAPK1, DBN1, DCK, ACE, DDX3X, DECR1, DEFB1, TIMM8A, GSDME,
DGUOK, DHCR7, DHCR24, DLX4, DNM2, DOK1, DPYSL2, DSC3, DSG2, DSP, SLC26A2, DTYMK, DUSP1, DVL2, ECM1, LPAR1, EDN2, EDN3, EEF1B2P2, EFNA1, EGR3, EIF4B, EIF4EBP1, EIF5A, ELANE,
ELAVL2, ELK1, MARK2, ENDOG, ENO1, SLC29A1, EP300, EPHA3, EPHA8, EPHB1, EPHX1, EPS8, NR2F6, EYA4, ERCC6, ETS2, F7, FABP1, FABP7, ACSL1, ACSL4, FANCB, FBLN1, FBN1, FBN2,
FBP1, FCGRT, FDXR, FEN1, FGF1, FGF4, FGF9, FGFR3, FH, FHL1, VEGFD, FKBP4, FOXJ1, FLI1, FMO5, FMOD, FOLR1, FOSL2, FPGS, FPR2, FPR3, FXN, CENPI, FSHR, FUT1,
FUT2, FUT7, G6PD, GABRA1, LRRC32, GATA4, GCGR, GCNT2, GDNF, GFER, GHR, GHSR, GJB1, GLP1R, GLS, GNAI2, GNAO1, GNAS, GNRHR, GPC1, GPI, GPLD1, XCR1, UTS2R, GPR35,
FFAR1, GPX1, GRM3, CXCL2, GRPR, GSS, GSTM2, GSTT2, GTF2H4, HARS1, HCFC1, HCK, HCRT, HDAC1, HDC, HEXB, CFH, HFE, CFHR1, HIC1, HIP1, HLA-B, HLA-C, HLA-DOA, HLA-E,
HMGCR, HMGCS1, HMGCS2, HMMR, ONECUT1, SLC29A2, HNRNPA1, HNRNPF, HNRNPK, HNRNPL, HNRNPU, HOXA4, HOXA6, HOXA9, HOXB3, HOXC13, HSD17B4, HSPD1, HTC2, HTN3, ID1, IFNGR1, IFRD1, IGF2R, IGFBP5,
CCN1, IGSF1, IKBKB, IL1R1, IL2RG, IL4R, IL7, CXCR1, IL9, IL15RA, ILK, IMPA1, ING2, INHA, INHBA, CXCL10, INPP5D, INPPL1, EIF3E, KLHL27, IRAK2, IRF1, IRF2, IRF3, ITGA2,
ITGA2B, ITGA4, ITGAX, ITGB3, ITGB4, ITGB8, STT3A, JAK3, ANOS1, KARS1, KCNA5, KCND3, KCNQ1, KIF2A, KISS1, KLK2, KPNA2, KRT1, KRT8, L1CAM, RPSA, STMN1, LBR, LDHB, LGALS4,
LGALS7, LIFR, LIMK1, LIMS1, LIPC, LLGL1, LMNB1, LNPEP, LOXL2, LRP1, CYP4F3, LTBP3, LTF, BCAM, LUM, TACSTD2, MXD1, MAD2L1, MAPT, MATN1, MAZ, MB, MBL2, MBP, MCM2,
ME1, MEST, SCGB2A1, CD99, MIP, ATXN3, MAP3K9, AFDN, NR3C2, MME, MMP3, MMP11, MPO, MRE11, MSX2, MT1F, MT2A, MTAP, MT-CO3, MTM1, MMUT, MXI1, MYB, MYL2, MYO1A,
HNRNPM, NAIP, NDUFC2, NEDD8, NELL2, NEO1, NF1, NF2, NFKB2, NFKBIA, NGF, NGFR, NID1, NME2, NME4, NOP2, NOS1, NOTCH3, PNP, NPHS1, NPM1, NPTX1, NRCAM, NRDC, NTF4,
NTRK2, ROR1, DDR2, NR4A2, OAZ2, OLR1, TNFRSF11B, OSM, OXA1L, P4HB, PA2G4, FURIN, PRDX1, SERPINB2, PAM, PRKN, PAX2, PBX3, PCBD1, PDE4B, PDGFRA, PDGFRB, PDK1, PDK4, ENPP3,
PECAM1, PEG3, PER1, CDK14, PGGT1B, SLC25A3, SERPINB5, PIK3C3, PIN1, PITX1, PKHD1, PKP2, PLAT, PLS3, PODXL, POLE, POU2F1, PPA1, PPBP, PPID, PPL, PPOX, PPP1R8, PREP, SRGN,
PRKAR1A, PKN2, PRKD1, PRKG1, MAPK6, MAPK9, MAP2K2, MAP2K6, PRM1, PRODH, PRSS1, RELN, PSD, PSMA7, PSMB6, PSMB8, PYY, PTGDS, PTGER3, PTGIS, PTK7, PTN, PTPN2, PTPN3, PTPN6,
PTPRG, PTPRM, PVR, PXN, PEX5, RAC2, RAC3, RAD51B, MOK, RAG1, RAG2, RANBP2, RARRES1, RASA2, RASGRF2, RB1, RBBP4, RBP4, RDX, REG1A, REN, RENBP, REV3L, RFC2, TRIM27,
RNASE3, ABCE1, RNU1-4, ROBO1, ROCK1, RPE65, RPL3, RPL15, RPL30, RPL28, RPLP0, RPLP1, RPN2, RPS6, RPS18, RPS19, RPS20, RPS24, RPS29, RRM1, RRM2, RXRG, RYR3, S100A6, S100A8,
S100B, SAA2, SALL1, MAPK12, SAT1, SERPINB3, CCL18, SDC4, SDCBP, SEA, SELP, SEMA3F, SFRP1, SFRP4, SRSF5, SRSF6, TRA2B, SGK1, SHC1, FBXW4, SHMT1, SHMT2, SIAH1, ST3GAL4, SKP2,
SLC2A2, SLC2A4, SLC2A5, SLC3A1, SLC3A2, SLC4A2, SLC7A1, SLCO2A1, SLC22A1, SLC22A5, SMARCB1, SMPD1, SNCG, FSCN1, SNX1, SOAT1, SOD1, SOX10, SOX12, SP4, SPTAN1, SPTBN1, SREBF1, SRF, SRPK1,
SRPK2, SSBP1, ITPRID2, SSTR1, ST13, ST14, STAT4, STAT5B, NEK4, STK3, STX1A, SULT1A1, SULT2A1, SUV39H1, TADA2A, TAGLN, TAPBP, TBX5, TCF7, PPP1R11, TERC, TFF1, TFF2, TGFB3, TGFBI,
TGFBR3, TGM2, TIA1, TIMP2, TKT, TLR5, CLEC3B, TNFAIP3, TPBG, TPM2, TPM4, TPMT, NR2C2, TRAF2, TRAF6, HSP90B2P, TRP-AGG2-5, TRPC5, TRPS1, TSC2, TYR, TYRP1, UBA52, UBE2V1, SUMO1,
UFD1, UGT2B17, NR1H2, UQCRFS1, USF1, UTRN, VCAM1, VCL, VDAC1, VDAC2, VDAC3, VIP, VWF, WAS, LAT2, CORO2A, WNT3, WNT6, WNT11, XBP1, XDH, XIST, XPA, XPC, XPO1,
XRCC2, XRCC3, ZFP36, ZNF91, TRIM25, ZNF148, ZNF217, PRDM2, IL1R2, MALL, FZD5, REEP5, DEK, PLA2G7, TFEB, ST7, ARHGEF5, TUSC3, NCOA4, RASSF7, CSRP3, MFAP5, XRS, HBHR, GAN,
SLC14A2, SYMPK, NRIP1, TAM, GATD3, DVL1P1, KDM5C, NAA10, TKTL1, EPX, H4C9, TRRAP, AXIN1, BAP1, FZD1, H4C1, H4C4, H4C6, H4C12, H4C11, H4C3, H4C8, H4C2, H4C5, H4C13,
H4C14, MAD1L1, PIP5K1A, PLA2G10, RECK, RASAL1, CUL4B, CUL1, IRS4, CDC42BPA, GEMIN2, RANBP3, DGKZ, DGKE, BHLHE40, DENR, MKNK1, RUVBL1, USO1, PSMG1, UNC5C, TNKS, EIF3B, EIF3C, HYAL2,
TNFRSF25, MBTPS1, TNFSF12, RAB11A, FADD, GALR2, IQGAP1, SOCS2, AKAP4, PER3, PER2, SYNJ2, VNN1, SGPL1, MTMR3, PRP4K, TIMELESS, BCL10, F2RL3, SEMA5A, SPAG9, PRC1, DNAJA3, USP14, USP6,
USP10, RGN, LATS1, AIFM1, CCNE2, ARHGEF1, HGS, NEMF, SCAF11, MYOM2, AURKB, PTTG1, AIMP1, PIWIL1, GPR55, NHERF2, NHERF1, PLAA, RECQL5, TMPRSS11D, CYP7B1, HAND1, NTN1, MYLKP1, GSTO1,
HAND2, PCYT1B, ATG5, ROCK2, EI24, TP53I3, CXCL14, MACROH2A1, BCAR1, NFE2L3, RNF14, CLCA2, ISG15, PHF14, KDM4A, DCAF1, SLK, KMT2B, JADE3, PCLAF, RAPGEF5, ARHGEF17, GINS1, RHOBTB1, NUAK1,
SLC23A2, TNFSF15, ZBTB33, PDCD6, BCL2L11, INSL5, ABCC5, IL18BP, PTPRU, EDIL3, PPIF, ARPC2, RAD50, FEM1B, NAMPT, TOB1, G3BP1, CHST4, TENM1, NME6, FLOT1, KLRG1, SPRY1, IRX5, RGS19,
KATNB1, B3GALT5, TLR6, TFG, CITED2, TUBB3, SPON2, PRMT5, TMEM147, MAD2L2, EIF3M, DDX17, GLRX3, ANP32B, AGR2, OLFM4, CXCL13, AKAP3, SIVA1, TXNRD2, SLCO1B1, TXNIP, IGF2BP1, GNB5, EBP,
OGA, PLK4, NEU3, PPP1R13L, RUVBL2, HCP5, USP19, PROKR1, PPARGC1A, CPSF4, BRD8, EHMT2, PRDX3, STARD3, CBX1, TMED2, CKAP4, COPS6, KCNQ1OT1, KIF2C, SOX30, TPPP, ESM1, WDR5, CIT,
EMILIN1, CD160, CAPN10, POPDC1, CORO1A, PSIP1, ZNF277, MAP4K1, AKAP10, DUSP10, MRPL3, HPS5, PADI2, CHP1, PNKP, PARK7, CBX3, MGLL, VASH1, LMTK2, NTNG1, MON1B, MORC2, CARD8, ATF6,
RPIA, TPX2, CEP131, PALLD, KDM1A, KDM4B, PHLPP2, TNIK, SMG1, IFT38, MYCBP2, CAMTA2, LPIN1, ATG4B, ACSBG1, RRS1, OTUD3, EXOC7, VPS39, SYNE1, PSD3, TNS2, MED13L, ADNP, NCAPH,
COTL1, SLC44A1, ANGPTL2, HEY1, CBX5, HEY2, SUZ12, SRRM2, ACAP2, RBFOX2, LPAR3, CASP14, CCNDBP1, FAM215A, ORC6, PATZ1, DAPK2, SNHG1, SGK3, CADM1, PRPF6, CIZ1, BRI3, SPDEF, BAMBI,
TNFAIP8, BACE2, ASF1A, ARMC8, PART1, RCHY1, SAMHD1, KRT23, SNED1, TENM4, LRIG1, CHD5, SETBP1, KLK13, LRIT1, PRPF31, NOC2L, PTPN22, FBXL5, PLA2G2D, FGF20, SLC17A5, CNNM4, MYOF, AGO1,
AATF, MYEOV, OR7C1, HAVCR1, CYFIP2, FOXD3, ATP2C1, SIGLEC7, VPS41, DKK3, DKK2, PALD1, GLS2, IL37, HCAR1, SPINK4, RBMS3, BHLHE22, RPS6KA6, TMEM97, SLCO1B3, REM1, GIT1, NOB1, CNIH4,
TMEM208, BLNK, CARD10, GRHL1, SENP1, RBM15B, SAC3D1, EEF2K, HOOK2, RMC1, NME7, SERTAD1, ERVW-1, NT5C, RRM2B, DUOX2, MBL3P, TAS2R16, TAS2R14, F11R, ASCC1, DESI2, GMNN, PLEKHA8P1, ABHD5,
RMDN1, ANGPTL4, ING4, ABI3, GLTP, PHF20, TMEM69, MARCHF2, SLC25A37, PLAC8, DACT1, FZR1, UBR5, UCHL5, AMOTL2, PRKAG2, SNX9, PRRX2, EVL, CHMP5, DTL, GDE1, MED15, PIAS4, KLF13,
SUFU, NLK, PADI3, CYB5R1, CMPK1, MSRB1, RTEL1, RSF1, ADA2, IL17D, LRP1B, PTOV1, CDHR5, FAM3B, DLL4, UGT1A7, EGLN1, L1TD1, UGT1A9, INO80, PAF1, TMED9, CDHR2, SNRK, ALKBH5,
SLC66A1, CASZ1, MTARC2, TTC22, USP47, FKBP14, SLFN12, ANO1, ARHGAP17, PIWIL2, SDAD1, MSTO1, RMDN3, PBRM1, DPPA4, QRSL1, ZNF654, CHDH, MEG3, ZNF331, HES6, TRPV6, BATF3, RBM38, OTUB1,
CHD7, SYBU, PRPF40A, LIMS2, NSUN5, IARS2, CCDC88A, CNDP2, CCAR1, CSGALNACT1, ST6GALNAC1, TRERF1, USE1, MYDGF, PCDHA@, LRRC8A, PRMT8, DIABLO, NPDC1, SLC2A4RG, GPR137, SPHK2, KCMF1, TCIM, PNO1,
C1GALT1, PAK6, BMAL2, SMYD2, NIT2, POGLUT1, AKR1B10, CIAPIN1, PNPLA2, CYSLTR2, CD248, PAK5, SALL4, ADAMTSL3, THAP11, DANCR, AICDA, BIRC6, PPM1H, SLC12A5, AHRR, HECW2, MRTFA, STIM2, KLHL1,
MAGEE1, FANCM, ANKRD36B, ZNF410, CXCL16, SRPRB, RPRD1B, JAM2, SCAF1, IL22RA1, TRPV4, BRCA3, ALX4, CHTF18, PRSS22, SMOC2, VSIR, STRA6, ARHGEF28, RHBDF1, SOX17, MMP25, ZMAT3, ATG3, CTAGE1,
SMURF2, GINS3, P2RY12, YTHDC2, USP46, NIBAN2, MRPL41, MRPL36, RAPH1, GATM, LYNX1, PRR14, DDA1, FTO, DSCC1, PPDPF, NOX5, NKAP, CDC73, SLC52A2, MUL1, TCTN1, ADIPOR2, TIPE2, STEAP4,
TXNDC15, SHCBP1, PEAK1, CBLL1, PYROXD1, CCNP, ATAT1, NAA25, TUBA4B, DBF4B, CDK5RAP3, ZKSCAN3, CXXC4, SLC19A3, ITIH5, LIMD2, DDHD1, ZFP91, LNPK, PRRT1, CLPTM1L, HM13, TRIM11, UNC93B1, MAP1LC3B,
CCNL2, ADAMTS12, MED25, ARHGAP24, NUF2, MS4A8, CRISPLD2, YPEL3, RIOK1, MIXL1, HDAC10, IMMP2L, ARB2A, MAGT1, TKTL2, RNASEH2C, ANTXR1, TCHP, MIEN1, PROK1, SYVN1, MAP3K21, MAK16, KISS1R, KDM2B,
PPP1R9B, PLEKHA8, AFAP1-AS1, C19orf48P, PHF5A, RIOX2, RSPO3, MASTL, RITA1, MAEL, FBXL20, LGALS12, DIXDC1, TRIM15, AOC4P, STARD13, NLRP12, WDR20, CRB3, MILIP, DTD1, REEP6, HNRNPLL, B3GNT7, MUC16,
LIMS3, EGLN3, TP53RK, PHF21B, B3GALT5-AS1, KCTD12, RBP7, IL22RA2, TOP1MT, LRG1, PRAP1, CYP2R1, LRRK2, TMEM132D, H4C16, SPPL3, PLD4, NOXO1, CYB5D2, AFMID, NLRP5, TMIGD2, TIPE1, CIMIP1, PROKR2,
CMPK2, CD200R1, PPARGC1B, VPS37A, CKS1BP7, DEFB104A, GATA5, CTCFL, MACROD2, TMEM37, NRSN1, TRPM6, ISM1, VTI1A, MUC15, PIWIL4, PWAR1, TEKT5, IL34, QTGAL, EME1, APCDD1, LYPD4, PDIK1L, ZDHHC8BP,
LRATD1, RMDN2, CCDC80, TDH, CBLL2, HSFY2, USP54, FBXO39, SASS6, SGMS2, DACT2, DHX36, ADAMTS15, ADAMTS18, B3GNT6, IMMP1L, MLKL, ZBTB7C, LINC00504, RTKN2, CCDC83, JMJD1C, TDRD6, JAZF1, FOXK1,
VSTM2A, NAPEPLD, IL27, CACNA1G-AS1, METAP1D, PCSK9, IS1, NEAT1, B4GALNT3, HNF1A-AS1, LYPD5, NWD1, RSPO1, CCDC66, CYP4V2, SH3PXD2B, TMSB15B, CLEC4D, HSR, RAB43, STING1, ABCB5, RSPO2, VWA2, NME9,
PWAR4, LINC01193, NHLRC2, B3GNT8, USP17L2, CA13, CEP85L, NPSR1, PEDS1, PEDS1-UBE2V1, SLC16A12, C10orf143, C12orf75, NANOGP8, C2orf68, C1QL3, COLCA1, GSEC, LINC01567, MBNL1-AS1, CASC15, HOXB-AS3, MIRLET7D, MIRLET7F2, MIRLET7I,
MIR100, MIR106B, MIR130A, MIR132, MIR140, MIR144, MIR15B, MIR16-1, MIR184, MIR186, MIR211, MIR216A, MIR219A1, MIR221, MIR23A, MIR26A1, MIR29C, MIR301A, MIR302A, MIR30B, MIR30C1, MIR30C2, MIR30E, MIR320A, MIR98,
ZFAS1, MIR324, MIR328, MIR335, MIR340, MIR342, MIR345, MIR346, MIR367, MIR370, MIR371A, SUMO1P3, MIR378A, MIR381, MIR423, DEFB104B, DUXAP9, MIR448, MIR449A, H4C15, MIR362, MIR20B, MIR433, MIR431, MIR409,
MIR412, MIR410, MIR491, MIR146B, MIR202, MIR492, MIR494, MIR495, MIR498, MIR522, MIR502, MIR503, PHGR1, LYPD8, NORAD, NCF1, LGALS7B, PHLDB3, NME1-NME2, MIR487B, HNRNPA1P10, MIR449B, MIR551A, MIR552, MIR570,
MIR585, MIR592, MIR597, MIR608, MIR627, MIR638, MIR642A, MIR645, MIR661, SNORD118, LINC00460, D2HGDH, KRT8P3, MIR671, MIR766, CDKN2B-AS1, OCTN3, MIR298, MIR873, MIR374B, MIR938, MIR885, IQANK1, SYCE1L, HBD,
TRAP, CASC11, LIMS4, MIR1288, MIR1247, MIR1299, MIR1290, MIR3120, MIR4299, MIR210HG, LINC00973, LINC01082, PCAT6, THORLNC, ADAMTS9-AS2, SNHG16, LINC01605, MICA, MIR4458, MIR4772, MIR4779, MIR4669, MIR550A3, ERVK-20, LINC00659,
PSC, ERVK-18, RBM5-AS1, XIRP2-AS1, FALEC, BLACAT1, B4GALT1-AS1, MIR6883, MIR6734, GATD3B, LOC102724560, CDR1-AS, PERCC1, WSPAR, XIAP-AS1, CNE-2, ERVK-32, H3P42, H3P47, H3P19, H3P40

UMLS: C0699790
